Organism: Homo sapiens
Source: Enrichr library PheWeb 2019
Set type: genes mapped to variants associated with a trait
Resource: http://pheweb.sph.umich.edu/

Genes (20):
- ANTXR1 (ANTXR cell adhesion molecule 1)
- CDKN1B (cyclin dependent kinase inhibitor 1B)
- CPVL (carboxypeptidase vitellogenic like)
- GPATCH2L (G-patch domain containing 2 like)
- ID2 (inhibitor of DNA binding 2)
- KCTD14 (potassium channel tetramerization domain containing 14)
- KITLG (KIT ligand)
- KRTAP24-1 (keratin associated protein 24-1)
- LINGO2 (leucine rich repeat and Ig domain containing 2)
- LRRC47 (leucine rich repeat containing 47)
- LSM4 (LSM4 homolog, U6 small nuclear RNA and mRNA degradation associated)
- NDUFC2-KCTD14 (NDUFC2-KCTD14 readthrough)
- RBMS3 (RNA binding motif single stranded interacting protein 3)
- SLC16A7 (solute carrier family 16 member 7)
- SLC22A16 (solute carrier family 22 member 16)
- SORCS1 (sortilin related VPS10 domain containing receptor 1)
- SSC5D (scavenger receptor cysteine rich family member with 5 domains)
- TENM2 (teneurin transmembrane protein 2)
- UBR5 (ubiquitin protein ligase E3 component n-recognin 5)
- ZFAT (zinc finger and AT-hook domain containing)

Gene list: Epistaxis or throat hemorrhage
